Organism: Xenopus laevis
Source: Gene Ontology annotations
Aspect: molecular function
Evidence codes: IEA electronic annotation; ISS sequence or structural similarity

Genes annotated directly (2):
- gtf2b.L (general transcription factor 2B L homeolog): enables, IEA; ISS
- naa50.S (N(alpha)-acetyltransferase 50, NatE catalytic subunit S homeolog): enables, ISS

Genes annotated directly: enables, IEA (18):
kat7.L, gtf2b.S, naa60.L, kat2a.S, kat6a.S, naa60.S, hat1.S, hat1.L, mcm3ap.L, ep300.S, kat2b.S, kat5.L, ncoa1.L, crebbp.L, crebbp.S, ncoa1.S, ep300.L, ncoa3.S

Further genes annotated to more specific terms (8):
meaf6.S, atat1.S, ing3.L, naa40.S, taf1.L, naa40.L, gtf3c4.L, atat1.L

GO term: protein-lysine-acetyltransferase activity
Catalysis of the reaction: L-lysyl-[protein] + acetyl-CoA = N6-acetyl-L-lysyl-[protein] + CoA + H+.
Identifier: GO:0061733
Synonyms: peptide-lysine-acetyltransferase activity; peptide-lysine-N-acetylase activity; peptide-lysine-N-acetyltransferase activity; protein acetylase activity; protein acetyltransferase activity; protein-lysine-N-acetylase activity
Parent terms: is a protein N-acetyltransferase activity
Child terms with annotated genes: histone acetyltransferase activity (18); tubulin N-acetyltransferase activity (2)
